Organism: Homo sapiens
Source: Enrichr library huMAP
Set type: proteins that physically interact with the named protein or belong to its complex
Resource: http://proteincomplexes.org/

Genes (25):
- RPL7 (ribosomal protein L7)
- NOLC1 (nucleolar and coiled-body phosphoprotein 1)
- RPL3 (ribosomal protein L3)
- RPL6 (ribosomal protein L6)
- RPL27A (ribosomal protein L27a)
- HNRNPU (heterogeneous nuclear ribonucleoprotein U)
- RPL39 (ribosomal protein L39)
- RPS15 (ribosomal protein S15)
- PES1 (pescadillo ribosomal biogenesis factor 1)
- RPL14 (ribosomal protein L14)
- RPL13 (ribosomal protein L13)
- RPL21 (ribosomal protein L21)
- RPS7 (ribosomal protein S7)
- RPL30 (ribosomal protein L30)
- RPS3A (ribosomal protein S3A)
- YBX1 (Y-box binding protein 1)
- RPL22 (ribosomal protein L22)
- RPS15A (ribosomal protein S15a)
- RPS8 (ribosomal protein S8)
- RPLP2 (ribosomal protein lateral stalk subunit P2)
- RPL36AL (ribosomal protein L36a like)
- UTP15 (UTP15 small subunit processome component)
- RPL10 (ribosomal protein L10)
- RPL27 (ribosomal protein L27)
- RPS9 (ribosomal protein S9)

Gene list: NAP1L1
